# LEVONORDEFRIN

Organism: Homo sapiens
Source: Probes & Drugs

Targets (19):
- ADRA2C (adrenoceptor alpha 2C): agonist; biochemical pActivity 7.4; drug target
- ADRA2B (adrenoceptor alpha 2B): agonist; biochemical pActivity 7.4; drug target
- FBXO3 (F-box protein 3): biochemical pActivity 5.15
- TDP1 (tyrosyl-DNA phosphodiesterase 1): biochemical pActivity 6.45
- LMNA (lamin A/C): biochemical pActivity 6.6
- PHKA2 (phosphorylase kinase regulatory subunit alpha 2): biochemical pActivity 5.5
- ADRA1B (adrenoceptor alpha 1B): biochemical pActivity 5.29
- HSD17B10 (hydroxysteroid 17-beta dehydrogenase 10): biochemical pActivity 6.0
- ADRA1D (adrenoceptor alpha 1D): biochemical pActivity 5.29
- ALOX15 (arachidonate 15-lipoxygenase): biochemical pActivity 5.5
- ADRA2A (adrenoceptor alpha 2A): agonist; biochemical pActivity 7.4; drug target
- RECQL (RecQ like helicase): biochemical pActivity 5.75
- NFKB1 (nuclear factor kappa B subunit 1): biochemical pActivity 4.85
- KDM4E (lysine demethylase 4E): biochemical pActivity 5.35
- TSHR (thyroid stimulating hormone receptor): biochemical pActivity 4.5
- ADRA1A (adrenoceptor alpha 1A): biochemical pActivity 5.29
- HIF1A (hypoxia inducible factor 1 subunit alpha): biochemical pActivity 5.9
- THPO (thrombopoietin): biochemical pActivity 4.9
- FFP: biochemical pActivity 4.6
